# inorganic cation import across plasma membrane

Organism: Homo sapiens
Source: Gene Ontology annotations
Aspect: biological process
Evidence codes: IBA biological aspect of ancestor; IDA direct assay; IEA electronic annotation

The directed movement of inorganic cations from outside of a cell, across the plasma membrane and into the cytosol.

Genes annotated directly (4):
- CNGA3 (cyclic nucleotide gated channel subunit alpha 3): involved in, IEA
- NALF1 (NALCN channel auxiliary factor 1): involved in, IDA PMID:32494638; IBA
- NALF2 (NALCN channel auxiliary factor 2): involved in, IBA
- SLC12A2 (solute carrier family 12 member 2): involved in, IDA PMID:15347682; IDA (occurs in plasma membrane; has target start location external side of plasma membrane; has target end location cytoplasmic side of plasma membrane) PMID:7629105

Further genes annotated to more specific terms (107):
ABCC8 ABCC9 AQP8 ASIC5 ATP12A ATP1A1 ATP1A2 ATP1A3 ATP1A4 ATP1B1 ATP1B2 ATP1B3 ATP2B4 ATP4A ATP4B CACNA1A CACNA1B CACNA1C CACNA1D CACNA1E CACNA1F CACNA1G CACNA1H CACNA1I CACNA1S
CACNA2D1 CYBRD1 FXYD1 FXYD2 FXYD3 FXYD4 FXYD5 FXYD6 FXYD7 HCN1 HCN2 HCN3 HCN4 KCNE2 KCNH2 KCNJ1 KCNJ10 KCNJ11 KCNJ12 KCNJ13 KCNJ14 KCNJ15 KCNJ16 KCNJ18 KCNJ2
KCNJ3 KCNJ4 KCNJ5 KCNJ6 KCNJ8 KCNJ9 KCNK9 KCNQ1 SCNN1A SCNN1B SCNN1D SCNN1G SLC12A4 SLC12A6 SLC12A7 SLC24A1 SLC24A2 SLC24A4 SLC30A5 SLC30A8 SLC34A1 SLC39A1 SLC39A10 SLC39A11 SLC39A12
SLC39A14 SLC39A2 SLC39A3 SLC39A4 SLC39A5 SLC39A6 SLC39A8 SLC5A1 SLC5A2 SLC5A6 SLC6A1 SLC8A1 SLC8A3 SLC9A1 SLC9A2 SLC9A3 SLC9A4 SLC9A5 SLC9A6 SLC9A7 SLC9A9 SLC9C1 SLC9C2 TRPM1 TRPM2
TRPM4 TRPV1 TRPV2 TRPV3 TRPV4 TRPV5 TRPV6

Identifier: GO:0098659
Synonyms: inorganic cation import into cell
Parent terms: is a inorganic ion import across plasma membrane
Child terms with annotated genes: zinc ion import across plasma membrane (13); calcium ion import across plasma membrane (24); iron ion import across plasma membrane (2); sodium ion import across plasma membrane (27); ammonium import across plasma membrane (1); potassium ion import across plasma membrane (47)
